# embryonic body morphogenesis (GO:0010172)

Organism: Caenorhabditis elegans
Source: WormEnrichr library GO Biological Process AutoRIF
Set type: genes linked to the term through PubMed papers that mention both

Genes (229):
tbx-43 unc-68 sym-3 lin-12 hlh-8 cwn-2 scpl-1 dbl-1 swsn-4 mtl-1 pxn-2 unc-75 unc-78 cpna-1 sma-1 mig-14 egl-15 vab-10 pop-1 dlg-1 lrr-1 elo-5 goa-1 puf-5 mom-2
rga-2 fozi-1 lin-3 ifb-2 mig-1 cyb-3 cdk-1 csp-3 dim-1 unc-51 par-1 nhr-40 cima-1 ahr-1 unc-61 lmd-5 lin-29 pxn-1 let-756 wrk-1 unc-83 hbl-1 cut-3 fat-7 vab-7
med-2 gei-17 egg-3 dhs-28 cut-1 daf-16 unc-40 hlh-14 mab-5 chs-1 cyb-2.1 ptp-3 lev-11 ubc-18 let-413 dyn-1 unc-52 dpy-18 wrn-1 nsy-7 rhgf-2 ten-1 let-23 ajm-1 pha-1
ced-3 mig-21 nep-11 emb-8 unc-32 lin-5 sym-4 ngn-1 wrm-1 sax-3 sem-5 daf-22 pdi-3 unc-5 ceh-51 moa-1 pad-2 daf-12 csp-1 tbx-8 cyd-1 mlc-4 ceh-34 bar-1 unc-45
mbk-2 lag-2 myo-3 pak-1 cye-1 pos-1 mig-5 ced-9 pdi-2 gpa-16 par-3 sup-36 unc-130 rnf-1 unc-34 sup-37 dsh-2 fbn-1 mls-2 alh-12 strd-1 pat-6 vab-1 lin-11 mab-9
nhr-49 lin-18 lin-39 mab-20 lin-35 gpr-2 lin-17 dig-1 lin-44 pcn-1 plx-1 mom-5 cul-2 let-502 egg-4 vang-1 unc-55 cog-1 cut-6 tbx-35 cyb-2.2 rec-8 tbx-37 mec-8 egl-20
spon-1 dsh-1 pie-1 unc-96 tbx-38 ebp-2 mes-1 pax-2 apl-1 mnp-1 mel-11 cwn-1 lgl-1 egl-46 nmy-2 egl-38 par-6 ina-1 end-1 unc-129 nos-3 mdt-15 itr-1 cgh-1 smo-1
mex-1 unc-73 elt-2 mcm-7 cdc-25.1 ceh-13 ced-10 erm-1 ark-1 ceh-36 clec-174 sel-12 med-1 hmp-1 cut-5 sfa-1 lim-9 gpd-3 moa-2 pal-1 fem-2 tbx-9 lip-1 nmy-1 vab-2
pod-2 pkc-3 eya-1 elt-7 fil-1 rho-1 rack-1 max-2 sax-7 mex-6 lsy-27 lim-6 skp-1 unc-84 ect-2 mel-32 gpr-1 ari-1.1 mex-5 lig-4 cdc-42 sma-9 csp-2 plx-2 apx-1
sup-35 egg-5 pha-2 puf-7
